Gene set: regulation of potassium ion transmembrane transport
Species: Homo sapiens
Database: Harmonizome dataset GO Biological Process Annotations
Description: Any process that modulates the frequency, rate or extent of potassium ion transmembrane transport. (Gene Ontology, GO_1901379)
Link: http://amigo.geneontology.org/amigo/term/GO:1901379
Set type: biological process
Association: gene-biological process associations from curated gene annotations
Measurement: association by literature curation

Genes (46):
STK39 OXSR1 ATP1B2 AKAP9 DPP10 NEDD4 NEDD4L KCNE3 GALR2 KEL GAL DPP6 KCNRG EDN3 KCNE5 NOS1AP KCNIP1 CACNA1D KCNQ1 NPPA ATP1B3 AKAP6 YWHAE RNF207 KCNH2
CAV3 ANK3 CASQ2 KCNIP2 ANK2 ATP1B1 KCNAB1 KCNAB2 KCNIP4 KCNE1 KCNIP3 FHL1 KCNJ1 CAB39 KCNN2 PRNP WWP2 ACTN2 KCNJ2 CAV1 KCNE2
